# asteriscus

Organism: Danio rerio
Source: Alliance of Genome Resources curated wild-type expression
Aspect: zebrafish anatomy

Otolith part of lagena.

Genes expressed here (8):
- h2ax (H2A.X variant histone): (Adult, mass spec) PMID:30840836
- ucmaa (upper zone of growth plate and cartilage matrix associated a): (Adult, mass spec) PMID:30840836
- eef1a1a (eukaryotic translation elongation factor 1 alpha 1a): (Adult, mass spec) PMID:30840836
- cetp (cholesteryl ester transfer protein, plasma): (Adult, mass spec) PMID:30840836
- zgc:194210 (zgc:194210): (Adult, mass spec) PMID:30840836
- si:ch73-368j24.7: (Adult, mass spec) PMID:30840836
- eno1a (enolase 1a, (alpha)): (Adult, mass spec) PMID:30840836
- hsp90aa1.2 (heat shock protein 90 alpha family class A member 1, tandem duplicate 2): (Adult, mass spec) PMID:30840836

Identifier: ZFA:0000315
Synonyms: lagenar otolith; lagenolith
Parent terms: is a otolith; part of lagena
